Gene list: Omega 9 fatty acid synthesis
Species: Homo sapiens
Database: Harmonizome dataset WikiPathways Pathways 2024
Link: https://www.wikipathways.org/pathways/WP4724.html
Set type: pathway
Association: protein-pathway associations from curated pathways
Measurement: association by literature curation

Genes (14):
ELOVL1, ACSL1, ELOVL3, ELOVL2, SCD, ACSL4, FADS1, ACSL3, ELOVL6, ELOVL5, FASN, SCD5, FADS2, ACOT2
